GO term: IgE binding
Species: Macaca mulatta
Database: Gene Ontology annotations
Description: Binding to an immunoglobulin of the IgE isotype.
Identifier: GO:0019863
Parent terms: is a immunoglobulin binding
Aspect: molecular function
Evidence codes: IBA biological aspect of ancestor; IEA electronic annotation

Genes annotated directly (4):
- FCER1A (Fc epsilon receptor Ia): enables, IBA; IEA
- FCER1G (Fc epsilon receptor Ig): contributes to, IEA
- FCER2 (Fc epsilon receptor II): enables, IEA
- LGALS3 (galectin 3): enables, IBA; IEA
